Gene set: zen-4
Species: Caenorhabditis elegans
Database: WormEnrichr library PPI Hubs BioGRID 2018
Set type: interaction partners of the named gene

Genes (12):
cyld-1, cgh-1, tsg-101, ubq-1, ari-1.2, zen-4, nhr-10, exc-14, enu-3.1, fln-1, lgg-1, pas-4
